OVMIU
Homo sapiens, Harmonizome dataset COSMIC Cell Line Gene Mutation Profiles

cell line derived from -666 (Catalogue of Somatic Mutations In Cancer)

Set type: cell line
Association: gene-cell line associations by mutation of gene in cell line
Measurement: gene mutation by data aggregation

Genes (659):
ABCA13, ABCA4, ACP5, ACSF3, ADAMTS17, ADAMTS6, ADCY7, ADD1, ADGRV1, ADRB1, AGRN, AK3, AKAP7, AKAP8L, AKNAD1, AKR1C3, AKR7A2, ALDH1A2, ALDH1L2, ALG13, ALG6, ALMS1, ALOXE3, ALX1, AMPD2,
AMZ1, ANAPC13, ANK3, ANKFY1, ANKRD36, ANKRD44, ANKRD46, ANKS1B, ANP32B, APOM, AQP10, AQP3, AQP8, AQR, ARFGEF3, ARHGAP15, ARHGAP20, ARHGAP36, ARHGEF12, ARHGEF3, ARHGEF6, ARID1A, ARID3B, ARID4A, ARL14,
ARMCX3, ASIC1, ASZ1, ATP1A3, ATP2B3, ATP8A2, ATXN1, BBS10, BCHE, BCLAF1, BCOR, BID, BIN3, BLNK, BMP1, BMS1, BRCA2, BRD3, BUB1, C2CD3, CACNB2, CAPN12, CARD10, CARD6, CASR,
CCDC102B, CCDC144A, CCDC148, CCDC63, CCN4, CD5, CDC42EP1, CDH2, CDK15, CEP135, CEP290, CFAP92, CGN, CHADL, CHD2, CHD9, CHDH, CHML, CHRNB1, CKMT1A, CLASP1, CLCA1, CLCA2, CLEC11A, CLEC12B,
CLMN, CNKSR2, CNTN6, COCH, COL16A1, COL22A1, COL28A1, COL5A1, COL6A6, CORO1A, CPEB4, CPED1, CR1, CRELD1, CRIM1, CRTAC1, CRTC3, CSF3R, CSMD3, CTNNB1, CYGB, CYP26B1, DACH1, DAOA, DCAF11,
DDR1, DDR2, DGCR2, DHH, DHRS7B, DHRS9, DHX30, DHX34, DHX57, DHX58, DIP2B, DNAH1, DNAH10, DNAH14, DNAH8, DNAH9, DNAJA2, DNAJC1, DNMT3L, DOCK4, DOCK8, DOLK, DOP1B, DPP6, DQX1,
DRC11, DRC12, DSC3, DSCAM, DSCR4, DSG3, DUOX1, DUS2, DYM, DYNC1H1, ECE2, EFNA4, EHBP1L1, EIF4A1, EIF4ENIF1, EIF4G3, ELMO3, ELOA2, EMILIN2, EML6, EN2, ENOSF1, ENOX1, ENPP1, EPB41,
EPB41L4A, EPX, ESCO1, EVC, EXOC7, EYA1, FABP6, FADS6, FAM135B, FAM171A1, FAM180B, FAM234A, FAM234B, FAM47C, FAM90A1, FAN1, FANCM, FASN, FAT2, FBXL5, FBXW8, FCGBP, FCHO2, FGF21, FGFR4,
FHIP2A, FHOD3, FKBP6, FLACC1, FLG, FLNB, FNBP1L, FNDC1, FOXN1, FOXP2, FOXRED2, FRMD8, FRMPD1, FSCN2, FSIP1, FYRD1, FZR1, GBF1, GEMIN5, GFER, GGA2, GGT1, GLI2, GLT6D1, GLUD2,
GNAI3, GNL3, GOLIM4, GPR135, GPR179, GRIA1, GRK5, GRM2, GRSF1, GSTM5, GUCY1A2, H1-0, HAX1, HBA1, HCN1, HEATR6, HERC2, HHIP, HIRIP3, HIVEP1, HIVEP3, HLA-DMB, HLA-DRA, HMMR, HNRNPA1L2,
HNRNPM, HS3ST1, HTR1B, HTT, IGSF9B, IKBKE, IL1A, IL1B, IL20RA, IPO8, IPO9, IRF2BPL, IRS1, IRX6, ITCH, ITFG2, ITGA3, ITGA7, ITPR2, ITPRIPL2, JMY, KAT14, KAT6B, KCNB2, KCNH4,
KCNH7, KDM1A, KIAA0753, KIF13B, KIF5A, KLHL10, KLHL17, KLHL25, KLHL40, KLK2, KMT2E, KRABD4, KRT77, KRTAP6-2, KRTCAP2, LAMA1, LAMB1, LARGE2, LEFTY2, LGSN, LILRA6, LINC00207, LIPE, LMTK1, LNX2,
LOC541473, LOXHD1, LOXL2, LRP1B, LRRC15, LRRC41, LRRC66, LRRK2, LRRN2, LTBP3, LY75, MAG, MAP1A, MAP3K12, MAP7, MAPK6, MAT1A, MED12, MED13L, MEGF8, MET, MICAL1, MIF, MINAR1, MORF4L2,
MPP2, MPRIP, MRGPRX4, MRPL57, MTBP, MTHFR, MTMR10, MTO1, MTSS1, MUC4, MUC6, MVK, MVP, MYCBP2, MYEF2, MYF5, MYH1, MYH13, MYH4, MYNN, MYO10, MYO15A, MYO18B, MYO1E, MYO3A,
MYO7B, MYOF, MYOM3, NAA30, NACAD, NBEAL2, NCOR1, NCR1, NEBL, NECTIN2, NELFE, NELL1, NEMP2, NET1, NETO2, NF1, NFASC, NFKBIB, NHERF2, NIN, NLGN3, NLRC5, NLRP1, NLRP3, NNT,
NOL4, NOS3, NOX4, NPC1L1, NPHP4, NUAK1, NUDT12, NUP160, NUP188, NUP98, OIT3, OR10AG1, OR10G2, OR4K13, OR4N2, OR51B2, OR52E6, OR52K1, OR5K1, OR8D2, OR8H1, OSCP1, OTOP1, OTUD4, P2RY13,
P3H1, PACS1, PALLD, PALM2AKAP2, PAPOLA, PAPPA2, PARP1, PARP15, PAX8, PCDH15, PCDHA1, PCDHB11, PCDHB5, PCDHGB1, PCSK5, PDE4DIP, PDE6B, PDGFRA, PDIA3, PDILT, PDXP, PHACTR3, PHC2, PHEX, PHF19,
PHF2, PHKB, PHLDB3, PHLPP2, PHOX2B, PIGF, PIK3AP1, PIK3CA, PIP5K1B, PIP5K1C, PITPNB, PITPNM3, PKD2L1, PKHD1L1, PLCE1, PLCG1, PLEC, PLEKHG5, PLEKHM3, PLXDC1, PLXNA4, PNISR, PNMA3, POLA1, POLE,
POLG, POLH, POLQ, POLR1A, POP5, PPIG, PPIP5K1, PPL, PRPF6, PRSS22, PTAFR, PTCD3, PTCHD1, PTPN14, PTPN21, PTX3, PTX4, PXDNL, RABGAP1L, RAPSN, RASEF, RB1, RBM28, RCAN3, REEP6,
REV3L, RFX1, RHOBTB1, RIOK1, RMND1, RNF103, RNF213, RNPS1, RPL7, RPP14, RPRD2, RPS6KA4, RPS6KB2, RSRC2, RYR1, SACS, SALL2, SATB2, SCAF4, SCN11A, SCUBE1, SDHB, SEC14L6, SECTM1, SEMA4C,
SEMA5A, SERPINA12, SERPINF1, SERPINH1, SETD5, SFRP4, SGCG, SH3TC2, SHC1, SIAH1, SIDT1, SIRT2, SKOR2, SLC10A6, SLC17A5, SLC22A2, SLC25A35, SLC26A2, SLC2A4, SLC35D1, SLC39A10, SLC39A2, SLC43A3, SLC6A11, SLC7A7,
SLIT3, SMARCA2, SMG1, SNPH, SORBS2, SOS2, SP4, SP7, SPAG5, SPI1, SPRR2F, SPSB3, SPTA1, SPTBN5, SRCAP, STAB2, STAC2, STARD9, SVOPL, SYNPO, TAF3, TBC1D2B, TBC1D8, TBX3, TBX5,
TECTA, TENT4B, TENT5A, TET3, TGFB2, TGFB3, TGFBR3, THAP10, THBD, THSD7A, TICAM1, TJP3, TLK2, TLR4, TLR8, TLX3, TMED6, TMEM255B, TMEM38A, TMEM79, TMPRSS15, TMPRSS6, TNFSF13B, TNS1, TNXB,
TOM1, TOR1B, TOX4, TPM3, TPRG1L, TRAK1, TRAPPC8, TRIM28, TRIM37, TRIM49B, TRIM58, TRIM71, TRPA1, TRPM2, TRPM3, TRPM6, TSHR, TSKS, TSLIG3C, TSPAN1, TSSC4, TTBK2, TTLL1, TTN, TUT7,
TXN, TXNRD2, TYK2, TYR, UBA6, UBN2, UBR3, UBR4, UBTD1, UBXN11, UNC13C, UNC45B, UNC5B, UNC79, UNC80, UNC93A, UNG, USP26, USP34, USP48, USP8, USPL1, VN1R4, VN2R1P, VSIG4,
VWF, WASH3P, WDFY4, WDR49, WDR59, WEE1, WLS, WNT2, YME1L1, ZBTB38, ZBTB47, ZBTB7C, ZC3H7A, ZDBF2, ZDHHC22, ZDHHC23, ZMYND8, ZNF284, ZNF350, ZNF417, ZNF492, ZNF501, ZNF567, ZNF580, ZNF605,
ZNF653, ZNF676, ZNF721, ZNF746, ZNF792, ZNF804A, ZNF852, ZNF98, ZSCAN10
